Structure: eye (part 4 of 6)
Species: Danio rerio
Database: Alliance of Genome Resources curated wild-type expression
Description: Cavitated compound organ that consists of the neural retina, lens, cornea and iris and is the sensory apparatus of the visual system.
Identifier: ZFA:0000107
Synonyms: eyes
Parent terms: is a anatomical entity; is a cavitated compound organ; part of head; part of visual system
Child terms with annotated genes: corneal primordium (3); optic furrow (43); sclera (1); anterior segment eye (697); posterior segment eye (2293); ventral canal eye (1)
Aspect: zebrafish anatomy
Further genes annotated only to more specific terms: 1736

Genes expressed here, continued:
- llgl1: (Pharyngula:Prim-5, RNA in situ) PMID:22492354; (Hatching:Long-pec, RNA in situ) PMID:22492354; 1 more
- llph: (Pharyngula:Prim-15, RNA in situ); (Pharyngula:Prim-25, RNA in situ)
- lmna (lamin A): (Adult, RT-PCR) PMID:21479207
- lmo7a: (Hatching:Long-pec, RNA in situ) PMID:19035355
- lmx1ba: (Pharyngula:High-pec, RNA in situ) PMID:19500562; (Pharyngula:Prim-5, RNA in situ) PMID:19500562; 2 more
- lmx1bb: (Adult, RT-PCR) PMID:15533792; (Larval:Protruding-mouth, RNA in situ) PMID:15533792; 4 more
- lnc.cnib1: (Larval:Protruding-mouth, RNA in situ) PMID:31127312
- lnc.tie1: (Pharyngula:Prim-5, RNA in situ) PMID:29724820
- loxa: (Larval:Protruding-mouth, RT-PCR) PMID:33570754; (Larval:Day 5, RT-PCR) PMID:33570754; 2 more
- loxl2a: (Pharyngula:Prim-5, RNA in situ) PMID:25959397
- lpar1 (lysophosphatidic acid receptor 1): (Pharyngula:Prim-15, RNA in situ) PMID:18606866; (Adult, RT-PCR) PMID:18606866
- lpla: (Pharyngula:Prim-15, RNA in situ); (Pharyngula:Prim-25, RNA in situ)
- lrig3: (Pharyngula:Prim-5, RNA in situ) PMID:18287203
- lrp5 (low density lipoprotein receptor-related protein 5): (Adult, RT-PCR) PMID:33251495
- lrpap1: (Juvenile:Days 45-89, western) PMID:36261846; (Larval:Protruding-mouth, RNA in situ) PMID:36261846; 1 more
- lrpprc: (Pharyngula:Prim-25, RNA in situ); (Pharyngula:Prim-15, RNA in situ)
- lrrc4ca (leucine rich repeat containing 4C, genome duplicate a): (Juvenile:Days 45-89, RT-PCR) PMID:36737489; (Larval:Day 4, RT-PCR) PMID:36737489; 2 more
- lrrc4cb: (Larval:Day 4, RT-PCR) PMID:36737489; (Juvenile:Days 45-89, RT-PCR) PMID:36737489; 2 more
- lrrc8da: (Pharyngula:Prim-25, RNA in situ); (Pharyngula:Prim-15, RNA in situ)
- lrrn1: (Pharyngula:High-pec, RNA in situ); (Hatching:Long-pec, RNA in situ)
- lsg1: (Pharyngula:Prim-25, RNA in situ); (Pharyngula:Prim-15, RNA in situ)
- lsm7: (Pharyngula:Prim-5, RNA in situ) PMID:35047835; (Hatching:Long-pec, RNA in situ) PMID:35047835
- ltk: (Pharyngula:Prim-5, RNA in situ) PMID:29078341
- ltv1: (Larval:Protruding-mouth, RNA in situ) PMID:34692673; (Pharyngula:Prim-5, RNA in situ) PMID:34692673; 1 more
- lum: (Hatching:Long-pec, RNA in situ) PMID:20551313; (Adult, western) PMID:20551313; 5 more
- ly86: (Adult, RT-PCR) PMID:27402697; (Adult, RT-PCR) PMID:25681741
- lypc: (Adult, RT-PCR) PMID:26278158
- m17: (Adult, RT-PCR) PMID:17307004
- mab21l1: (Larval:Day 5, RT-PCR) PMID:21360786
- mab21l2: (Larval:Day 5, RT-PCR) PMID:21360786; (Larval:Protruding-mouth, RT-PCR) PMID:39455595; 10 more
- macc1: (Pharyngula:Prim-5, RNA in situ) PMID:23559552
- mafba: (Juvenile:Days 45-89, RNA-seq) PMID:35245286; (Adult, RT-PCR) PMID:35245286; 1 more
- malat1: (Pharyngula:Prim-5, RNA in situ) PMID:30248354; (Adult, RT-PCR) PMID:30248354
- manf: (Adult, RT-PCR) PMID:22898306
- mapk10: (Adult, RT-PCR) PMID:21047546
- marchf5: (Pharyngula:Prim-5, RNA in situ) PMID:31910335
- marcksa: (Adult, RT-PCR) PMID:27554589
- marcksb: (Adult, RT-PCR) PMID:27554589
- marcksl1a: (Hatching:Long-pec, RNA in situ); (Adult, RT-PCR) PMID:27554589; 1 more
- marcksl1b: (Adult, RT-PCR) PMID:27554589
- matn4: (Larval:Day 5, immunohistochemistry) PMID:15588228
- mb: (Larval:Day 4, RNA in situ) PMID:19378255; (Pharyngula:Prim-5, RNA in situ) PMID:19378255
- mbnl1: (Adult, RT-PCR) PMID:18606240
- mbnl2: (Adult, RT-PCR) PMID:18606240
- mbnl3: (Adult, RT-PCR) PMID:18606240
- mboat4: (Adult, RT-PCR) PMID:26226634
- mbpa: (Adult, cDNA clone) PMID:16379021
- mbtps1 (membrane-bound transcription factor peptidase, site 1): (Adult, RT-PCR) PMID:24178295
- mc1r: (Adult, RT-PCR) PMID:20980662; (Adult, RT-PCR) PMID:17707598
- mcl1a: (Adult, RT-PCR) PMID:16888646
- mcl1b: (Adult, RT-PCR) PMID:16888646
- mcm3: (Hatching:Long-pec, RNA in situ); (Hatching:Long-pec, RNA in situ) PMID:23737474; 3 more
- mcm4: (Larval:Protruding-mouth, RNA in situ); (Pharyngula:Prim-25, RNA in situ); 1 more
- mcmbp: (Pharyngula:Prim-15, RNA in situ); (Pharyngula:High-pec, RNA in situ); 2 more
- mcoln1a: (Adult, RT-PCR) PMID:23585356; (Pharyngula:Prim-5, RNA in situ) PMID:23585356
- mcoln1b: (Larval:Protruding-mouth, RNA in situ) PMID:23585356; (Larval:Day 4, RNA in situ) PMID:23585356; 3 more
- mcrs1: (Hatching:Long-pec, RNA in situ) PMID:27263857; (Hatching:Pec-fin, RNA in situ) PMID:27263857
- mdh2: (Pharyngula:High-pec, RNA in situ); (Larval:Day 5, RNA in situ); 3 more
- mdm2: (Larval:Protruding-mouth, RNA in situ) PMID:31492028; (Larval:Protruding-mouth, RNA in situ) PMID:31237961; 2 more
- med12: (Hatching:Long-pec, RNA in situ) PMID:16344459; (Hatching:Long-pec, RNA in situ) PMID:17088561
- med13b: (Hatching:Long-pec, RNA in situ) PMID:25137640; (Pharyngula:Prim-5, RNA in situ) PMID:25137640
- meis1b: (Pharyngula:Prim-15, RNA in situ) PMID:22448256; (Pharyngula:Prim-5, RNA in situ) PMID:22448256
- melk: (Adult, RT-PCR) PMID:16024803
- mertka: (Juvenile:Days 30-44, RT-PCR) PMID:28398482; (Adult, RT-PCR) PMID:28398482
- met: (Pharyngula:Prim-5, RNA in situ) PMID:19732764
- metap1: (Pharyngula:Prim-15, RNA in situ); (Pharyngula:Prim-25, RNA in situ)
- metap2b: (Pharyngula:Prim-5, RNA in situ) PMID:21937698; (Pharyngula:Prim-15, RNA in situ) PMID:21937698
- mettl3: (Adult, RT-PCR) PMID:29196300
- mfn1b (mitofusin 1b): (Larval:Day 5, RT-PCR) PMID:36428971; (Adult, RT-PCR) PMID:36428971; 1 more
- mfn2: (Pharyngula:Prim-5, RNA in situ) PMID:20951042; (Hatching:Long-pec, RNA in situ) PMID:20951042
- mgaa: (Pharyngula:Prim-5, RNA in situ) PMID:20044811
- mgll: (Hatching:Long-pec, RNA in situ) PMID:27623930
- mhc1uea: (Adult, cDNA clone) PMID:16379021
- mibp: (Pharyngula:Prim-15, RNA in situ); (Pharyngula:Prim-25, RNA in situ)
- mibp2: (Pharyngula:Prim-25, RNA in situ); (Pharyngula:Prim-15, RNA in situ); 2 more
- mid1ip1b: (Hatching:Long-pec, RNA in situ); (Pharyngula:Prim-15, RNA in situ); 2 more
- mif (macrophage migration inhibitory factor): (Pharyngula:Prim-5, RNA in situ) PMID:22210003
- mipa: (Adult, RT-PCR) PMID:20149227; (Larval:Protruding-mouth, western) PMID:20671274
- mipb: (Adult, RT-PCR) PMID:20149227; (Larval:Protruding-mouth, western) PMID:20671274
- mir18a: (Hatching:Long-pec, RT-PCR) PMID:30615274; (Pharyngula:High-pec, RT-PCR) PMID:30615274; 3 more
- mir199-3a: (Hatching:Long-pec, RNA in situ) PMID:24643020; (Pharyngula:Prim-5, RNA in situ) PMID:24643020; 1 more
- mir214a: (Pharyngula:Prim-5, RNA in situ) PMID:24643020; (Larval:Protruding-mouth, RNA in situ) PMID:24643020; 1 more
- mir217-1: (Larval:Days 7-13, RNA in situ) PMID:15919954
- mir27a: (Pharyngula:Prim-5, RNA in situ) PMID:28625871; (Pharyngula:Prim-15, RNA in situ) PMID:28625871
- mix23: (Pharyngula:Prim-25, RNA in situ); (Pharyngula:Prim-15, RNA in situ)
- mki67: (Hatching:Long-pec, RNA in situ); (Pharyngula:High-pec, RNA in situ)
- mkrn1: (Adult, RT-PCR) PMID:21172006
- mkrn2: (Adult, RT-PCR) PMID:21172006
- mkrn4: (Adult, RT-PCR) PMID:21172006
- mkxa: (Adult, RT-PCR) PMID:20014404
- mlc1: (Adult, western) PMID:24824219; (Adult, RT-PCR) PMID:24824219
- mmd: (Pharyngula:Prim-5, RNA in situ) PMID:22814753
- mmd2a: (Pharyngula:Prim-5, RNA in situ) PMID:22814753
- mov10a: (Adult, RT-PCR) PMID:35886872
- mov10b.1: (Adult, RT-PCR) PMID:35886872
- mov10b.2: (Adult, RT-PCR) PMID:35886872
- mpc1 (mitochondrial pyruvate carrier 1): (Pharyngula:Prim-5, RNA in situ) PMID:28397687
- mpc2b: (Pharyngula:Prim-5, RNA in situ) PMID:28397687; (Pharyngula:Prim-25, RNA in situ); 1 more
- mpv17: (Pharyngula:Prim-25, RNA in situ); (Pharyngula:Prim-15, RNA in situ)
- mrap2a: (Adult, RT-PCR) PMID:20138960
- mrap2b: (Adult, RT-PCR) PMID:20138960
- mre11a: (Pharyngula:Prim-25, RNA in situ); (Pharyngula:Prim-15, RNA in situ)
- mrpl37: (Pharyngula:Prim-15, RNA in situ); (Pharyngula:Prim-25, RNA in situ)
- mrps16: (Pharyngula:Prim-25, RNA in situ); (Pharyngula:Prim-15, RNA in situ)
- mrps35 (mitochondrial ribosomal protein S35): (Hatching:Long-pec, RNA in situ); (Pharyngula:High-pec, RNA in situ); 2 more
- mrrf: (Pharyngula:Prim-15, RNA in situ); (Pharyngula:Prim-25, RNA in situ)
- msh2: (Hatching:Long-pec, RNA in situ) PMID:15488992; (Hatching:Pec-fin, RNA in situ) PMID:15488992
- msi1b: (Hatching:Long-pec, immunohistochemistry) PMID:22429745; (Pharyngula:Prim-25, RNA in situ); 4 more
- mstna: (Adult, RT-PCR) PMID:17289047
- mstnb: (Adult, RT-PCR) PMID:17289047
- mt2: (Adult, RT-PCR) PMID:26571427
- mtbl: (Adult, RT-PCR) PMID:26571427
- mtch2: (Adult, RT-PCR) PMID:27468124; (Hatching:Long-pec, RNA in situ) PMID:27468124
- mtf1: (Adult, RT-PCR) PMID:24751692
- mtfr2: (Pharyngula:Prim-25, RNA in situ); (Pharyngula:Prim-15, RNA in situ)
- mthfd1b (methylenetetrahydrofolate dehydrogenase (NADP+ dependent) 1b): (Pharyngula:Prim-25, RNA in situ); (Pharyngula:Prim-15, RNA in situ)
- mthfr: (Juvenile:Days 30-44, RT-PCR) PMID:38324257
- mtm1: (Pharyngula:Prim-5, RNA in situ) PMID:23818870; (Pharyngula:Prim-5, RT-PCR) PMID:23818870
- mtor: (Larval:Protruding-mouth, RNA in situ) PMID:17222402; (Pharyngula:Prim-15, RNA in situ) PMID:17222402; 6 more
- mxd3: (Adult, RT-PCR) PMID:34943942
- mxi1: (Hatching:Long-pec, RNA in situ); (Pharyngula:High-pec, RNA in situ)
- myb: (Pharyngula:Prim-25, RNA in situ) PMID:26814702; (Pharyngula:Prim-5, RNA in situ) PMID:9630750
- mybbp1a: (Pharyngula:Prim-25, RNA in situ); (Pharyngula:Prim-15, RNA in situ)
- myca: (Pharyngula:Prim-15, RNA in situ) PMID:29225165; (Pharyngula:Prim-25, RNA in situ) PMID:20553708; 5 more
- mycb (MYC proto-oncogene, bHLH transcription factor b): (Pharyngula:Prim-15, RNA in situ) PMID:29225165
- mycbp2: (Adult, RT-PCR) PMID:20143133
- mych: (Pharyngula:Prim-5, RNA in situ) PMID:23737474
- mycn: (Pharyngula:Prim-5, RNA in situ) PMID:25058015; (Hatching:Long-pec, RNA in situ) PMID:15661639
- myh10: (Larval:Day 4, RNA-seq) PMID:25918227; (Hatching:Pec-fin, RNA-seq) PMID:25918227; 2 more
- myh14: (Pharyngula:Prim-25, RNA in situ) PMID:23665442
- myh7: (Adult, RT-PCR) PMID:20339120
- myh9a: (Larval:Day 4, RNA-seq) PMID:25918227; (Hatching:Long-pec, RNA in situ) PMID:23665442; 5 more
- myh9b (myosin, heavy chain 9b, non-muscle): (Hatching:Pec-fin, RNA-seq) PMID:25918227; (Hatching:Long-pec, RNA-seq) PMID:25918227; 2 more
- myhz1.1: (Adult, cDNA clone) PMID:16379021
- myl2a: (Adult, RT-PCR) PMID:29738878
- myl2b: (Adult, RT-PCR) PMID:29738878
- myl7: (Hatching:Long-pec, RT-PCR) PMID:32866532
- mylk5: (Hatching:Long-pec, RT-PCR) PMID:25918227; (Larval:Day 4, RT-PCR) PMID:25918227
- mylka: (Larval:Protruding-mouth, RNA in situ) PMID:20002541; (Larval:Day 4, RNA in situ) PMID:20002541; 1 more
- myo1cb: (Larval:Protruding-mouth, immunohistochemistry) PMID:23715127
- myoc: (Adult, RT-PCR) PMID:15533792
- myod1: (Larval:Protruding-mouth, RNA in situ) PMID:25170925; (Pharyngula:High-pec, RNA in situ) PMID:9053309
- myt1lb: (Larval:Protruding-mouth, RNA in situ) PMID:25232846; (Hatching:Long-pec, RNA in situ) PMID:25232846; 2 more
- naa15b (N-alpha-acetyltransferase 15, NatA auxiliary subunit b): (Pharyngula:Prim-15, RNA in situ); (Pharyngula:Prim-25, RNA in situ)
- naa80: (Adult, RT-PCR) PMID:39384430; (Pharyngula:Prim-5, RNA in situ) PMID:39384430; 2 more
- nampt1: (Larval:Protruding-mouth, RT-PCR) PMID:40114969
- nap1l1: (Hatching:Long-pec, RNA in situ); (Hatching:Long-pec, RNA in situ) PMID:31669493; 3 more
- nap1l4a: (Pharyngula:Prim-5, RNA in situ) PMID:31669493; (Pharyngula:Prim-25, RNA in situ); 1 more
- naprt: (Hatching:Long-pec, RNA in situ); (Pharyngula:High-pec, RNA in situ); 2 more
- nasp: (Pharyngula:Prim-25, RNA in situ); (Pharyngula:Prim-15, RNA in situ)
- nat10: (Pharyngula:Prim-15, RNA in situ); (Pharyngula:Prim-25, RNA in situ)
- nav3: (Pharyngula:Prim-5, RNA in situ) PMID:21471154; (Pharyngula:Prim-25, RNA in situ) PMID:21471154; 1 more
- naxd: (Adult, RT-PCR) PMID:41621837
- naxe: (Adult, RT-PCR) PMID:41621837
- ncaldb: (Adult, cDNA clone) PMID:16379021
- ncam1a (neural cell adhesion molecule 1a): (Pharyngula:Prim-25, immunohistochemistry) PMID:21890892
- ncoa2: (Adult, RT-PCR) PMID:18248177
- ncor1: (Pharyngula:Prim-5, RNA in situ) PMID:19735730
- ncor2: (Adult, RT-PCR) PMID:26289800
- ndel1a: (Larval:Protruding-mouth, RNA in situ) PMID:17482883; (Hatching:Long-pec, RNA in situ) PMID:17482883; 2 more
- ndrg3b (ndrg family member 3b): (Pharyngula:Prim-25, RNA in situ); (Pharyngula:High-pec, RNA in situ); 2 more
- ndrg4: (Hatching:Long-pec, RNA in situ) PMID:27902705; (Larval:Protruding-mouth, RNA in situ) PMID:27902705; 1 more
- ndufa10 (NADH:ubiquinone oxidoreductase subunit A10): (Pharyngula:Prim-25, RNA in situ); (Pharyngula:Prim-15, RNA in situ)
- ndufa7: (Pharyngula:Prim-15, RNA in situ); (Pharyngula:Prim-25, RNA in situ)
- ndufb10: (Pharyngula:High-pec, RNA in situ); (Pharyngula:Prim-25, RNA in situ); 2 more
- ndufs7: (Pharyngula:Prim-15, RNA in situ); (Pharyngula:Prim-25, RNA in situ)
- ndufv1: (Pharyngula:Prim-25, RNA in situ); (Pharyngula:Prim-15, RNA in situ); 2 more
- nectin1a (nectin cell adhesion molecule 1a): (Pharyngula:Prim-5, RNA in situ) PMID:33436952
- nectin1b: (Pharyngula:Prim-5, RNA in situ) PMID:33436952; (Larval:Day 5, RNA in situ) PMID:19097185
- negaly6 (neuromast-expressed gpi-anchored lymphocyte antigen 6): (Adult, RT-PCR) PMID:25586305
- nell2a: (Adult, RT-PCR) PMID:35691514
- nell2b: (Adult, RT-PCR) PMID:35691514
- neurod1: (Larval:Protruding-mouth, RNA in situ); (Larval:Protruding-mouth, RNA in situ) PMID:17289917; 8 more
- neurod4: (Larval:Protruding-mouth, RNA in situ); (Pharyngula:Prim-25, RNA in situ) PMID:23902762; 2 more
- nfe2l2a: (Adult, RT-PCR) PMID:22174413
- nfe2l2b (nfe2 like bZIP transcription factor 2b): (Adult, RT-PCR) PMID:22174413
- nfil3-2: (Hatching:Long-pec, RNA in situ) PMID:20854132
- ngb: (Adult, RT-PCR) PMID:26721561; (Adult, RT-PCR) PMID:16709914; 2 more
- nifk: (Pharyngula:Prim-15, RNA in situ); (Hatching:Long-pec, RNA in situ); 2 more
- ninl: (Larval:Day 6, RNA in situ) PMID:26485645
- nip7 (NIP7 nucleolar pre-rRNA processing protein): (Pharyngula:Prim-15, RNA in situ); (Pharyngula:Prim-25, RNA in situ)
- nkx1-2a: (Adult, RT-PCR) PMID:38798028
- nlgn1: (Pharyngula:Prim-5, RNA in situ) PMID:20063411; (Adult, RT-PCR) PMID:20034102
- nlgn2a: (Adult, RT-PCR) PMID:20034102
- nlgn2b: (Adult, RT-PCR) PMID:20034102
- nlgn3a: (Adult, RT-PCR) PMID:20034102
- nlgn3b: (Adult, RT-PCR) PMID:20034102
- nlgn4xa (neuroligin 4 X-linked a): (Adult, RT-PCR) PMID:20034102
- nlgn4xb: (Adult, RT-PCR) PMID:20034102
- nlk1: (Pharyngula:Prim-5, RNA in situ) PMID:15151990
- nmd3: (Hatching:Long-pec, RNA in situ); (Pharyngula:Prim-15, RNA in situ); 2 more
- nme2a: (Adult, RT-PCR) PMID:19852809
- nme2b.1: (Adult, RT-PCR) PMID:19852809
- nme2b.2: (Adult, RT-PCR) PMID:19852809
- nme3: (Adult, RT-PCR) PMID:19852809; (Pharyngula:Prim-5, RNA in situ) PMID:21394481
- nme6: (Adult, RT-PCR) PMID:19852809; (Pharyngula:Prim-5, RNA in situ) PMID:21394481
- nme7: (Adult, RT-PCR) PMID:19852809
- nmnat1: (Adult, RT-PCR) PMID:26618989
- noctb (nocturnin b): (Larval:Day 5, RT-PCR) PMID:29386877; (Adult, RT-PCR) PMID:29386877
- nolc1: (Pharyngula:Prim-5, RNA in situ) PMID:22295061
- nop14: (Pharyngula:Prim-25, RNA in situ); (Pharyngula:Prim-15, RNA in situ)
- nos2a (nitric oxide synthase 2a, inducible): (Hatching:Long-pec, RNA in situ) PMID:19501636; (Hatching:Pec-fin, RNA in situ) PMID:19501636; 3 more
- nos2b: (Adult, RT-PCR) PMID:19501636
- notch1a: (Pharyngula:Prim-5, RNA in situ) PMID:29276941
- notch1b: (Pharyngula:Prim-5, RNA in situ) PMID:29276941
- notch3: (Hatching:Long-pec, RNA in situ) PMID:28385905
- nox1: (Pharyngula:Prim-25, RNA in situ) PMID:26662995; (Pharyngula:Prim-5, RNA in situ) PMID:26662995; 1 more
- nox5: (Pharyngula:Prim-5, RNA in situ) PMID:26662995; (Pharyngula:Prim-25, RNA in situ) PMID:26662995; 1 more
- npas3: (Hatching:Long-pec, RNA in situ) PMID:23408798
- npc1: (Pharyngula:Prim-5, RNA in situ) PMID:23010472
- npm1a: (Pharyngula:Prim-5, RNA in situ) PMID:20197555
- npm1b: (Pharyngula:Prim-5, RNA in situ) PMID:20197555
- npm2b: (Juvenile:Days 45-89, RT-PCR) PMID:25009208
- npr1a: (Adult, RT-PCR) PMID:30018004
- npr1b: (Adult, RT-PCR) PMID:30018004
- npr2: (Adult, RT-PCR) PMID:30018004
- npr3: (Adult, RT-PCR) PMID:30018004
- nptx2a: (Hatching:Long-pec, RNA in situ) PMID:25466900; (Larval:Protruding-mouth, RNA in situ) PMID:25466900; 1 more
- npy: (Adult, RT-PCR) PMID:23508731
- npy2r: (Adult, RT-PCR) PMID:23508731
- npy2rl: (Adult, RT-PCR) PMID:21855645
- npy4r: (Adult, RT-PCR) PMID:23508731
- npy7r: (Adult, RT-PCR) PMID:23508731
- npy8ar: (Adult, RT-PCR) PMID:23508731
- npy8br: (Adult, RT-PCR) PMID:23508731
- nqo1 (NAD(P)H dehydrogenase, quinone 1): (Adult, RT-PCR) PMID:32889095; (Juvenile:Days 30-44, RT-PCR) PMID:33049273; 1 more
- nr1h3: (Adult, RT-PCR) PMID:18297735
- nr1i2: (Adult, RT-PCR) PMID:24121122
- nr2e3: (Juvenile:Days 45-89, RNA-seq) PMID:35245286; (Adult, RT-PCR) PMID:35245286; 1 more
- nr2f1a: (Pharyngula:Prim-5, RNA in situ) PMID:38263801
- nr2f2: (Pharyngula:Prim-15, RNA in situ) PMID:35034853; (Pharyngula:Prim-5, RNA in situ) PMID:38263801; 1 more
- nr3c1: (Adult, RT-PCR) PMID:21887296
- nr3c2: (Adult, RT-PCR) PMID:21887296
- nrf1: (Pharyngula:Prim-5, RNA in situ) PMID:9778497; (Hatching:Long-pec, RNA in situ) PMID:9778497
- nrl: (Juvenile:Days 45-89, RNA-seq) PMID:35245286; (Adult, RT-PCR) PMID:35245286; 1 more
- nrp2b: (Pharyngula:Prim-5, RNA in situ) PMID:32555736
- nsd2: (Pharyngula:Prim-15, RNA in situ); (Hatching:Long-pec, RNA in situ); 2 more
- nsfa: (Adult, RT-PCR) PMID:22073277; (Larval:Protruding-mouth, RNA in situ) PMID:16581508; 1 more
- nsfb: (Adult, RT-PCR) PMID:22073277
- nsmce4a (NSE4A component of SMC5/6 complex): (Pharyngula:Prim-25, RNA in situ); (Pharyngula:Prim-15, RNA in situ)
- nt5c2l1: (Adult, cDNA clone) PMID:16379021
- ntn1a: (Hatching:Pec-fin, RNA in situ) PMID:30695021
- ntrk2b: (Larval:Days 14-20, RT-PCR) PMID:20649707; (Adult, RT-PCR) PMID:24486890; 4 more
- nucb2a: (Adult, RT-PCR) PMID:25260251
- nucb2b: (Adult, RT-PCR) PMID:25260251
- numbl (NUMB like endocytic adaptor protein): (Adult, RT-PCR) PMID:16701985
- nup133: (Adult, RT-PCR) PMID:30427554; (Pharyngula:Prim-5, RNA in situ) PMID:30894603
- nup43: (Pharyngula:Prim-25, RNA in situ); (Pharyngula:Prim-15, RNA in situ)
- nup88: (Pharyngula:Prim-25, RNA in situ); (Pharyngula:Prim-5, RNA in situ) PMID:30543681; 4 more
- nutf2l: (Pharyngula:Prim-25, RNA in situ); (Pharyngula:Prim-15, RNA in situ); 2 more
- oatx: (Adult, RT-PCR) PMID:27519738
- oclnb: (Adult, RT-PCR) PMID:20553723
- ocrl: (Larval:Day 5, RNA in situ) PMID:31811534; (Pharyngula:Prim-5, RNA in situ) PMID:22680056; 1 more
- ogg1: (Hatching:Pec-fin, RNA in situ) PMID:23892003
- olfm1a: (Hatching:Long-pec, RNA in situ) PMID:17681890; (Pharyngula:Prim-15, RNA in situ) PMID:17681890
- olfm1b: (Pharyngula:Prim-15, RNA in situ) PMID:17681890; (Hatching:Long-pec, RNA in situ) PMID:17681890
- olig2 (oligodendrocyte lineage transcription factor 2): (Hatching:Long-pec, RNA in situ) PMID:19253391
- ompa: (Adult, RT-PCR) PMID:26555542
- opa1: (Larval:Day 5, RT-PCR) PMID:36428971; (Juvenile:Days 30-44, RT-PCR) PMID:36428971; 1 more
- opn1lw1: (Adult, RT-PCR) PMID:15671338; (Adult, RT-PCR) PMID:29807993; 6 more
- opn1lw2 (opsin 1 (cone pigments), long-wave-sensitive, 2): (Larval:Day 5, RT-PCR) PMID:29231925; (Larval:Day 5, RT-PCR) PMID:30765521; 9 more
- opn1mw1 (opsin 1 (cone pigments), medium-wave-sensitive, 1): (Adult, expression assay) PMID:26450929; (Adult, RT-PCR) PMID:35245286; 5 more
- opn1mw2: (Larval:Day 5, RT-PCR) PMID:30765521; (Larval:Day 5, RT-PCR) PMID:34613771; 5 more
- opn1mw3 (opsin 1 (cone pigments), medium-wave-sensitive, 3): (Adult, RT-PCR) PMID:35245286; (Adult, expression assay) PMID:26450929; 1 more
- opn1mw4: (Juvenile:Days 30-44, RT-PCR) PMID:35372349; (Juvenile:Days 45-89, RT-PCR) PMID:35245286; 2 more
- opn1sw1: (Juvenile:Days 45-89, RT-PCR) PMID:35245286; (Larval:Day 5, RNA in situ) PMID:18356958; 14 more
- opn1sw2 (opsin 1 (cone pigments), short-wave-sensitive 2): (Adult, RT-PCR) PMID:38043833; (Adult, RT-PCR) PMID:35245286; 6 more
- opn3: (Larval:Day 5, RT-PCR) PMID:20886157; (Larval:Day 6, RT-PCR) PMID:20886157; 4 more
- opn4.1: (Adult, RT-PCR) PMID:21833582; (Adult, nuclease protection assay) PMID:21833582; 7 more
- opn4a: (Adult, nuclease protection assay) PMID:21833582; (Larval:Day 6, RT-PCR) PMID:20886157; 7 more
- opn4b: (Larval:Day 6, RT-PCR) PMID:20886157; (Adult, nuclease protection assay) PMID:21833582; 6 more
- opn4xa: (Adult, nuclease protection assay) PMID:21833582; (Adult, expression assay) PMID:26450929; 1 more
- opn4xb: (Adult, nuclease protection assay) PMID:21833582; (Adult, expression assay) PMID:26450929; 6 more
- opn5: (Adult, expression assay) PMID:26450929
- opn6a: (Adult, expression assay) PMID:26450929
- opn6b: (Adult, expression assay) PMID:26450929
- opn7a: (Adult, expression assay) PMID:26450929
- opn7b: (Adult, expression assay) PMID:26450929
- opn7c: (Adult, expression assay) PMID:26450929
- opn7d: (Adult, expression assay) PMID:26450929
- opn8a: (Adult, expression assay) PMID:26450929
- opn8b: (Adult, expression assay) PMID:26450929
- opn8c: (Adult, expression assay) PMID:26450929
- opn9: (Adult, expression assay) PMID:26450929
- oprd1a: (Pharyngula:Prim-5, RNA in situ) PMID:23226419; (Hatching:Long-pec, RNA in situ) PMID:23226419
- oprd1b: (Pharyngula:Prim-5, RNA in situ) PMID:23226419; (Hatching:Long-pec, RNA in situ) PMID:23226419
- oprm1: (Pharyngula:Prim-5, RNA in situ) PMID:23226419; (Hatching:Long-pec, RNA in situ) PMID:23226419
- optn: (Hatching:Long-pec, RNA in situ) PMID:26740941; (Pharyngula:Prim-5, RNA in situ) PMID:26740941; 2 more
- or30bt1: (Larval:Days 7-13, RNA in situ) PMID:36944644
- or30bu1: (Larval:Days 7-13, RNA in situ) PMID:36944644
- or30bv1: (Larval:Days 7-13, RNA in situ) PMID:36944644
- or30by3: (Larval:Days 7-13, RNA in situ) PMID:36944644
- or55e1: (Larval:Days 7-13, RNA in situ) PMID:36944644
- or90b2: (Larval:Days 7-13, RNA in situ) PMID:36944644
- or90j1: (Larval:Days 7-13, RNA in situ) PMID:36944644
- or93a2: (Larval:Days 7-13, RNA in situ) PMID:36944644
- orai1a: (Adult, RT-PCR) PMID:30889933
- orai1b: (Adult, RT-PCR) PMID:30889933
- orai2: (Adult, RT-PCR) PMID:30889933
- orc6: (Hatching:Long-pec, RNA in situ); (Pharyngula:Prim-15, RNA in situ); 2 more
- osgin2: (Pharyngula:Prim-15, RNA in situ); (Pharyngula:Prim-25, RNA in situ); 2 more
- osgn1: (Pharyngula:High-pec, RNA in situ); (Hatching:Long-pec, RNA in situ)
- osr1: (Hatching:Pec-fin, RNA in situ) PMID:17011543
- otpa: (Larval:Day 4, RT-PCR) PMID:35563172
- otx1: (Pharyngula:Prim-15, RNA in situ) PMID:7893604
- otx2b: (Larval:Protruding-mouth, RNA in situ) PMID:23671706; (Hatching:Long-pec, RNA in situ) PMID:23671706; 3 more
- otx5: (Hatching:Long-pec, RNA in situ) PMID:29544468
- oxa1l: (Pharyngula:Prim-15, RNA in situ); (Pharyngula:Prim-25, RNA in situ)
- oxr1a: (Adult, RT-PCR) PMID:32987694; (Adult, RT-PCR) PMID:34111665
- oxr1b: (Larval:Protruding-mouth, RNA in situ) PMID:34111665; (Hatching:Pec-fin, RNA in situ) PMID:34111665; 1 more
- oxt: (Adult, RT-PCR) PMID:21104292
- oxtra: (Adult, RT-PCR) PMID:21104292
- oxtrb: (Adult, RT-PCR) PMID:21104292
- p4htmb: (Adult, RT-PCR) PMID:20952382
- pa2g4a: (Pharyngula:High-pec, RNA in situ); (Pharyngula:Prim-25, RNA in situ); 2 more
- pabpc1a: (Hatching:Long-pec, RNA in situ); (Pharyngula:Prim-25, RNA in situ); 2 more
- pabpc1b: (Pharyngula:Prim-5, RNA in situ) PMID:22232654
- pabpc4: (Pharyngula:Prim-5, RNA in situ) PMID:22232654
- pacsin1a: (Adult, RT-PCR) PMID:35616009
- pacsin1b: (Adult, RT-PCR) PMID:35616009
- pacsin2: (Adult, RT-PCR) PMID:35616009
- pacsin3: (Adult, RT-PCR) PMID:35616009
- pafah1b1a: (Adult, RT-PCR) PMID:19657569
- pafah1b1b: (Adult, RT-PCR) PMID:19657569
- pah (phenylalanine hydroxylase): (Pharyngula:High-pec, RNA in situ); (Hatching:Long-pec, RNA in situ)
- paics: (Pharyngula:Prim-15, RNA in situ); (Pharyngula:Prim-25, RNA in situ)
- palb2: (Pharyngula:Prim-5, RNA in situ) PMID:19101574
- pals1a: (Larval:Day 4, western) PMID:19834027; (Larval:Days 7-13, immunohistochemistry) PMID:17092952
- pals1b: (Larval:Day 5, western) PMID:19834027; (Adult, western) PMID:19834027
- panx1a: (Adult, RT-PCR) PMID:22922822
- panx1b: (Adult, RT-PCR) PMID:22922822
- panx2: (Adult, RT-PCR) PMID:22922822
- panx3: (Adult, RT-PCR) PMID:22922822
- pappa2 (pappalysin 2): (Adult, RT-PCR) PMID:25236600
- pappab: (Adult, RT-PCR) PMID:23430244
- papss2b: (Pharyngula:Prim-25, RNA in situ); (Hatching:Long-pec, RNA in situ)
- parapinopsina: (Adult, expression assay) PMID:26450929
- park7: (Juvenile:Days 45-89, mass spec) PMID:35471581; (Adult, RT-PCR) PMID:17166173; 4 more
- parn: (Hatching:Long-pec, RNA in situ) PMID:37340076; (Larval:Protruding-mouth, RNA in situ) PMID:37340076; 2 more
- pax10 (paired box 10): (Adult, RT-PCR) PMID:24951566
- pax2a: (Pharyngula:Prim-25, RNA in situ) PMID:30521666; (Pharyngula:Prim-5, RNA in situ) PMID:40500755; 4 more
- pax3a: (Pharyngula:Prim-25, RNA in situ); (Hatching:Long-pec, RNA in situ); 2 more
- pax6a: (Hatching:Pec-fin, RNA in situ) PMID:26821229; (Hatching:Long-pec, RNA in situ) PMID:18327763; 27 more
- pax6b: (Pharyngula:Prim-5, RNA in situ) PMID:25719200; (Pharyngula:Prim-5, RNA in situ) PMID:32555736; 9 more
- pbx1a: (Adult, RT-PCR) PMID:20108353
- pbx3b: (Larval:Protruding-mouth, RNA in situ) PMID:31127312
- pcbp2: (Larval:Protruding-mouth, RNA in situ) PMID:32007595
- pcca: (Hatching:Long-pec, RNA in situ); (Pharyngula:Prim-15, RNA in situ); 2 more
- pcdh10b: (Larval:Day 5, RNA in situ)
- pcdh15a: (Larval:Days 7-13, RT-PCR) PMID:34668518
- pcdh15b: (Larval:Day 5, RNA in situ) PMID:15634702; (Larval:Days 7-13, RT-PCR) PMID:34668518; 4 more
- pcdh17: (Hatching:Long-pec, RT-PCR) PMID:32866532
- pcdh19: (Hatching:Long-pec, RNA in situ) PMID:23559552; (Pharyngula:Prim-5, RNA in situ) PMID:23559552
- pcdh1a: (Larval:Day 4, RNA in situ) PMID:22001682
- pcdh1b: (Larval:Day 4, RNA in situ) PMID:22001682
- pcdh7a: (Larval:Day 4, RNA in situ) PMID:22001682
- pcdh7b: (Larval:Day 4, RNA in situ) PMID:22001682
- pcdh9 (protocadherin 9): (Larval:Day 4, RNA in situ) PMID:22001682
- pcgf5a: (Adult, RT-PCR) PMID:29985950
- pcgf5b: (Adult, RT-PCR) PMID:29985950
- pcgf6: (Adult, RT-PCR) PMID:29985950
- pcna (proliferating cell nuclear antigen): (Pharyngula:High-pec, RNA in situ) PMID:25058015; (Hatching:Long-pec, RNA in situ) PMID:23737474; 5 more
- pcnt: (Pharyngula:Prim-25, RNA in situ); (Pharyngula:High-pec, RNA in situ); 2 more
- pcsk1: (Adult, RT-PCR) PMID:24178295
- pcsk1nl: (Larval:Protruding-mouth, RNA in situ) PMID:18948394; (Larval:Day 5, RNA in situ) PMID:18948394
- pcsk2: (Adult, RT-PCR) PMID:24178295
- pcsk5a (proprotein convertase subtilisin/kexin type 5a): (Adult, RT-PCR) PMID:24178295
- pcsk5b: (Adult, RT-PCR) PMID:24178295
- pcsk7: (Hatching:Long-pec, RNA in situ) PMID:24178295; (Adult, RT-PCR) PMID:24178295
- pcsk9 (proprotein convertase subtilisin/kexin type 9): (Adult, RT-PCR) PMID:24178295
